Organism: Homo sapiens
Source: miEAA, GO Annotations indirect mature

microRNAs (201):
hsa-miR-183-5p, hsa-miR-3658, hsa-miR-4770, hsa-miR-4492, hsa-miR-6778-3p, hsa-miR-335-5p, hsa-miR-4306, hsa-miR-548n, hsa-miR-6721-5p, hsa-miR-4258, hsa-miR-4263, hsa-miR-520d-3p, hsa-miR-3150a-3p, hsa-miR-3130-3p, hsa-miR-4441, hsa-miR-208b-3p, hsa-miR-484, hsa-miR-4632-5p, hsa-miR-4255, hsa-miR-3978, hsa-miR-1266-3p, hsa-miR-17-5p, hsa-miR-4700-5p, hsa-miR-6825-5p, hsa-miR-877-5p,
hsa-miR-4278, hsa-miR-6766-5p, hsa-miR-93-5p, hsa-miR-3166, hsa-miR-4784, hsa-miR-7106-5p, hsa-miR-519d-3p, hsa-miR-139-3p, hsa-miR-8089, hsa-miR-6836-5p, hsa-miR-10b-3p, hsa-miR-4476, hsa-miR-6862-5p, hsa-miR-548az-5p, hsa-miR-1207-5p, hsa-miR-4498, hsa-miR-4516, hsa-miR-20b-5p, hsa-miR-143-3p, hsa-miR-520b-3p, hsa-miR-6795-3p, hsa-miR-6841-3p, hsa-miR-6760-5p, hsa-miR-92b-3p, hsa-miR-6731-5p,
hsa-miR-208a-3p, hsa-miR-128-3p, hsa-miR-6876-5p, hsa-miR-4644, hsa-miR-302a-5p, hsa-miR-5197-5p, hsa-miR-4655-5p, hsa-miR-548ar-3p, hsa-miR-654-5p, hsa-miR-26b-5p, hsa-miR-6824-5p, hsa-miR-3202, hsa-miR-7158-5p, hsa-miR-185-3p, hsa-miR-520c-3p, hsa-miR-3179, hsa-miR-5100, hsa-miR-6088, hsa-miR-762, hsa-miR-526b-3p, hsa-miR-142-3p, hsa-miR-576-5p, hsa-miR-6743-3p, hsa-miR-5587-3p, hsa-miR-6887-5p,
hsa-miR-27a-3p, hsa-miR-4456, hsa-miR-4514, hsa-miR-4307, hsa-miR-7109-5p, hsa-miR-8085, hsa-miR-7152-5p, hsa-miR-6756-5p, hsa-miR-9-3p, hsa-miR-3150b-3p, hsa-miR-124-5p, hsa-miR-6769b-5p, hsa-miR-548t-5p, hsa-miR-92a-2-5p, hsa-miR-372-3p, hsa-miR-1343-5p, hsa-miR-455-3p, hsa-miR-4692, hsa-miR-548a-3p, hsa-miR-4707-3p, hsa-miR-4434, hsa-miR-513a-5p, hsa-miR-5787, hsa-miR-4651, hsa-miR-20a-5p,
hsa-miR-6893-5p, hsa-miR-3915, hsa-miR-5001-5p, hsa-miR-5010-5p, hsa-miR-483-5p, hsa-miR-4763-3p, hsa-miR-4659a-3p, hsa-miR-4999-3p, hsa-miR-3175, hsa-miR-939-5p, hsa-miR-302d-3p, hsa-miR-765, hsa-miR-5093, hsa-miR-6132, hsa-miR-4489, hsa-miR-6516-5p, hsa-miR-3074-5p, hsa-miR-7843-5p, hsa-miR-5002-5p, hsa-miR-4707-5p, hsa-miR-106a-5p, hsa-miR-3714, hsa-miR-5582-3p, hsa-miR-3126-5p, hsa-miR-6879-5p,
hsa-miR-320d, hsa-miR-6735-5p, hsa-miR-4731-5p, hsa-miR-124-3p, hsa-miR-200c-3p, hsa-miR-1245a, hsa-miR-4793-3p, hsa-miR-373-3p, hsa-miR-548f-3p, hsa-miR-520a-3p, hsa-miR-6770-5p, hsa-miR-4761-3p, hsa-miR-6875-3p, hsa-miR-3681-3p, hsa-miR-8079, hsa-miR-3151-5p, hsa-miR-4798-5p, hsa-miR-6782-5p, hsa-miR-6795-5p, hsa-miR-940, hsa-miR-7845-5p, hsa-miR-4429, hsa-miR-6873-5p, hsa-miR-6763-5p, hsa-miR-185-5p,
hsa-miR-302b-3p, hsa-miR-320a-3p, hsa-miR-6808-5p, hsa-miR-5703, hsa-miR-520e-3p, hsa-miR-320b, hsa-miR-95-5p, hsa-miR-6878-5p, hsa-miR-4270, hsa-miR-548az-3p, hsa-miR-1324, hsa-miR-6763-3p, hsa-miR-4667-5p, hsa-miR-614, hsa-miR-541-3p, hsa-miR-2355-5p, hsa-miR-7856-5p, hsa-miR-4742-5p, hsa-miR-6826-3p, hsa-miR-27b-3p, hsa-miR-499a-5p, hsa-miR-548e-3p, hsa-miR-583, hsa-miR-106b-5p, hsa-miR-608,
hsa-miR-4525, hsa-miR-6875-5p, hsa-miR-4659b-3p, hsa-miR-4283, hsa-miR-302a-3p, hsa-miR-302e, hsa-miR-4328, hsa-miR-4253, hsa-miR-6769a-5p, hsa-miR-4436b-3p, hsa-miR-383-5p, hsa-miR-3942-3p, hsa-miR-605-3p, hsa-miR-302c-3p, hsa-miR-4505, hsa-miR-3928-3p, hsa-miR-216a-3p, hsa-miR-4772-5p, hsa-miR-320c, hsa-miR-6789-5p, hsa-miR-3154, hsa-miR-6887-3p, hsa-miR-6754-5p, hsa-miR-548g-3p, hsa-miR-4468,
hsa-miR-1229-3p

microRNA set: regulation of bone remodeling (GO:0046850)
